Organism: Homo sapiens
Source: ChEA3 tissue library, skin
Content: genes co-expressed with the factor in samples of this tissue

Co-expressed genes (300):
ACTR3BP4, NWD2, OR14I1, TPPP2, ACTR3BP5, RP11-118B18.3, TEX12, TNRC18P1, VN1R69P, OVOL1, SDR9C7, GSX2, AP000322.53, CH507-396I9.3, LDC1P, C7orf57, SYCN, GADD45B, RPEP6, HNRNPA1P27, LL0XNC01-131B10.2, AC091813.2, IL20, KRT23, MAFA,
THAP12P3, HCG4P11, MARK2P8, RASGEF1B, RP11-18M17.1, RP11-142C4.4, DENND1C, MARK2P6, MYCT1, RP11-314N13.10, PYDC1, H2AC2P, OACYLP, CTD-2410N18.5, DEFB103A, IFNL4, ARC, RNF223, XKRX, RP11-22N12.2, ZNF57, GALR3, FBXW4P1, AP000568.2, FCHSD1,
NLRP10, CRB3, SLC6A14, AC079325.5, PABPC1P7, KB-1410C5.1, SLC10A6, DEFB103B, OASL, RAB9AP1, RAB9AP3, ST13P12, PLCXD2, SCX, CCK, FKBP15, TAF1D, ACP7, HSPA1B, TRPV3, RP11-468N14.6, RNASE7, PLPPR5, ADAD1P2, PPP1R15A,
SDCBP2, ARRDC4, RP4-717M23.2, RNF222, ARL5B, HCG4, SIRT1, RPL35AP18, EIF4A2, DEDD2, CTB-179I1.2, SPINK1, SYT14P1, LCE3E, SLC25A25, CHIC2, PNP, AC005105.2, RP11-64B16.2, PLCXD1, RP11-162O14.1, RP11-162O14.2, HCG4B, RP1-144C9.2, TMPRSS11F,
DHDH, ANKRD54P1, EIF4HP1, GLRX5, ST13P20, PSG7, HSPB8, RP11-321E2.7, LSMEM1, COX6CP7, SEC13P1, RP11-210L7.1, INSM2, ZNF165, ATF3, MAFF, ATP5PD, RP11-689E3.2, HSPA8P8, ADAP2, ANKRD30BP3, ELL, CLDN17, DHRS9, RP11-321E2.8,
RNF39, KRT17P6, RAET1E, KLHL21, GADD45G, GS1-184P14.2, CARD18, VPS4B, EIF4A1, XXBAC-BPG248L24.12, KLK9, MPZL3, VHLL, SOWAHC, AC009091.1, NUP58, PELI1, RP3-399J4.2, ATG2A, LNX1, KCNK1, MEMO1P1, RLF, SMCR8, RP11-409O11.3,
KIF17, RNF103-CHMP3, POU1F1, USP2, RDH13, MBD1, TRIM15, RP11-403B2.10, DNAJB1, TAF4B, AC005559.3, YOD1, RASD2, IER5, RELT, LCE4A, TNFRSF12A, CSRNP1, RP11-114H7.2, LCE1B, CLIC5, SCNN1D, CTB-102L5.4, HDAC9, SATL1,
DAPP1, RP11-349A22.3, ACTR3BP1, MCCD1P2, ZNF212, SERPINB7, PRSS22, ADM, AC108059.1, H2AC25, CTD-2089O24.2, TRBV23OR9-2, JUN, TMEM45B, C12orf56, SREK1IP1, PDSS1P2, RP11-287D1.3, ADAM20P1, ILRUN, SHISA7, DUSP8, IL6R, PSG11, PSORS1C1,
CLDN4, AP002884.2, KBTBD8, TMEM86A, KCNG2, HSPA1A, HSPD1P10, EIF4HP2, GCOM1, USP38, PSG9, CREBRF, CEBPB, MAFG, RNF225, HES4, MARK2P17, ABL2, CFAP53, NEU1, RIMBP3B, CALB2, ZNF841, ITPKC, RP5-1061H20.3,
ELOVL7, ECEL1P3, MTHFD2P3, RP11-63K6.5, IQCJ-SCHIP1, TRAV41, TENT5B, RASD1, HSPH1, CEACAMP10, RPL37P6, ZSWIM4, PCMTD1P2, OXSR1, ADCY9, SERTAD1, IGFL3, FAM81A, NEU2, ZNF75A, NPPC, RP13-580B18.2, UNC93B7, RP11-575G13.2, JSRP1,
CBARP, TBC1D9, GTPBP1, TUBB2A, MAP1LC3B2, NCR3LG1, HSPA6, ESYT3, HMOX1, H1-10, DEFB1, HSPA8P1, BNIP3P6, ESRRAP1, FASTKD4, EIF1AXP1, LIPM, SLC26A9, LCE1A, RP5-1046G13.2, FAM131A, RNASE13, RP1-172H20.4, CDC34, LCE6A,
KDM5C, KRT17P2, UBE2D3, THOC6, ABHD16B, EHF, CTB-179I1.3, FTCD, PFKFB2, EPS8L1, KAAG1, CCDC150P1, GPSM1, UBB, RP1-52J10.9, SPATA31G1, NFKBIB, PCMTD1P1, KCTD9P4, NFKBIA, ENTPD7, ZNF274, RP11-618P13.1, RCBTB2P1, TAF13

Transcription factor: PTF1A (pancreas associated transcription factor 1a)
